# B cell, Serum

Organism: Homo sapiens
Source: CellMarker 2.0
Tissue: Serum
Condition: normal

Marker genes (2):
- IGHG1 (immunoglobulin heavy constant gamma 1 (G1m marker)): experiment (PMID 34777332)
- MS4A1 (membrane spanning 4-domains A1): reported as CD20; experiment (PMID 34777332)

Cell Ontology: CL:0000236
Papers: Machine Learning-Based Single Cell and Integrative Analysis Reveals That Baseline mDC Predisposition Correlates With Hepatitis B Vaccine Antibody Response. Frontiers in immunology 2021 (PMID 34777332)
